Gene set: PMC3607076 F4
Species: Homo sapiens
Database: Enrichr library PFOCR Pathways 2023
Study: PMC3607076
Set type: genes read from a pathway figure of a published paper
Resource: https://pfocr.wikipathways.org/

Genes (18):
ATR, RNF40, G6PDX, ATMIN, MDC1, ATF2, BUB1, ATM, TSC2, RNF20, RIF1, HMGN1, CDK5, G6PD, CEP63, RNF168, RNF8, HDAC4
